Organism: Homo sapiens
Source: Enrichr library Orphanet Augmented 2021
Set type: genes associated with a disease
Resource: http://www.orphadata.org/

Genes (101):
AIF1, ALOX5, ALOX5AP, AOAH, APBB1IP, ARHGAP25, ARHGAP30, ARHGAP9, BIN2, BTK, C1orf162, CCL4, CCR1, CCR5, CD180, CD1C, CD244, CD300A, CD48, CD52, CD53, CD74, CD84, CD86, CLECL1,
CSF2RB, CTSS, CYBB, CYTH4, CYTIP, DOCK8, DOK2, EVI2B, FCER1G, FCER2, FCGR2B, FGD2, FGR, GIMAP5, GMFG, GPR183, GPR65, HAVCR2, HCK, HCLS1, IGHM, IKZF1, IL10RA, IL2RG, IRAG2,
IRF8, ITGAL, ITGAM, ITGAX, ITGB2, JAML, LAIR1, LAPTM5, LCP1, LCP2, LGALS9, LILRB1, LILRB2, LILRB4, LSP1, LST1, LY86, MNDA, MPEG1, MS4A1, MS4A14, MS4A7, MYO1F, MYO1G, NAPSB,
NCF1, NCF1B, NCF1C, NCF4, NCKAP1L, PARVG, PIK3AP1, PIK3CG, PIK3R5, PIK3R6, PLEK, PTPRC, RASAL3, RNASE6, SASH3, SLA, SLAMF1, SNX20, SPI1, TAGAP, TASL, TIPE2, TLR7, TYROBP, WAS,
WDFY4

Set: Mendelian susceptibility to mycobacterial diseases due to partial IRF8 deficiency ORPHA:319600
